Organism: Mus musculus
Source: Gene Ontology annotations
Aspect: biological process
Evidence codes: IEA electronic annotation; IMP mutant phenotype; ISO sequence orthology

Genes annotated directly (5):
- Hprt1 (hypoxanthine phosphoribosyltransferase 1): involved in, IEA; ISO
- Maob (monoamine oxidase B): involved in, ISO
- Gpr37 (G protein-coupled receptor 37): acts upstream of or within, IMP (occurs in corpus striatum) PMID:15218106
- Npy (neuropeptide Y): involved in, ISO; IEA
- Abat (4-aminobutyrate aminotransferase): involved in, ISO; IEA

Further genes annotated to more specific terms (3):
Epas1, Park7, Vps35

GO term: positive regulation of dopamine metabolic process
Any process that activates or increases the frequency, rate or extent of the chemical reactions and pathways involving dopamine.
Identifier: GO:0045964
Synonyms: positive regulation of dopamine metabolism; up regulation of dopamine metabolic process; up-regulation of dopamine metabolic process; upregulation of dopamine metabolic process
Parent terms: is a positive regulation of amine metabolic process; is a regulation of dopamine metabolic process
Regulates: positively regulates dopamine metabolic process
Child terms with annotated genes: positive regulation of dopamine biosynthetic process (3)
